Cerebral Palsy
Homo sapiens, Harmonizome dataset DisGeNET Gene-Disease Associations

A brain disease that is caused by damage to the motor control centers of the developing brain during pregnancy, during childbirth or after birth, which affects muscle movement and balance. (Human Disease Ontology, DOID_1969)

Link: https://www.disgenet.org/browser/0/1/0/C0751024
Set type: disease
Association: gene-disease associations curated from genetic association studies
Measurement: genetic association by data aggregation from genome-wide association and other genetic association studies

Genes (228):
ABL1, ACHE, ACSM1, ACSM2A, ADCY5, ADD3, ADM, ADRB2, AGRP, AIF1, AIP, ALB, ALPP, AP4B1, AP4E1, AP4M1, AP4S1, APH1A, APOE, ARSA, ARSD, ARTN, ASRGL1, ATG16L1, ATG5,
ATG7, ATP1A3, ATP8A2, ATRNL1, AUTS2, BCL2, BCL6, BDNF, BEST1, BGLAP, CA8, CACNA1D, CASP3, CAT, CAVIN2, CCL18, CCL27, CD109, CD40LG, CLDN4, COL4A1, CRP, CSF3, CTLA4, CTNNB1,
CTSL, CXCL8, CXCR4, CYP24A1, CYP3A4, DCC, DCD, DDC, DMD, DMRT3, DNAL4, DNASE1L3, DNMT3B, DUSP22, EFNA5, EIF3K, EPO, ESR1, F2, F5, FGR, GAD1, GAL, GCH1, GDF10,
GDF15, GFAP, GMDS, GP1BA, GP1BB, GPR101, GPX1, GPX4, GRIN3A, GSR, GSTK1, HAL, HDAC2, HPGD, HPRT1, HSPB1, HSPB2, HSPB3, HYLS1, IDH1, IDH2, IDUA, IGF1, IGFBP3, IGFBP7,
IL10, IL17A, IL18, IL1A, IL1B, IL1RN, IL2, IL4, IL6, IRF2BPL, ITGA2, ITGA2B, ITGAX, ITGB3, KANK1, KDM5C, LEP, LRP2, LTA, MAGEA3, MARCKS, MBL2, MCF2L, MECP2, MECR,
MED13L, MIPEP, MLEC, MMEL1, MMP2, MOCS2, MRC1, MSC, MT-CO1, MT-CO2, MTHFR, MTOR, MYD88, NANOS2, NAT10, NEB, NOS1, NOS2, NOS3, NOTCH1, NRG1, NTN1, OCLN, OLIG2, OTUD6B,
PAK3, PAX8, PCNA, PDHA1, PDLIM3, PGR, PIF1, PIK3CA, PIK3CB, PIK3CD, PIK3CG, PLP1, PLXNB1, PMM2, POMC, PPP1R2C, PRH1, PRH2, PROC, PROCR, PTGS1, PTGS2, PTH, PTPN11, RAD51,
RBM33, RENBP, REPIN1, RFX2, RIN2, RMC1, RNF125, SCN4A, SCN8A, SCT, SELENOP, SEPTIN10, SERPINE1, SFPQ, SIAH2, SLC12A5, SLC1A2, SLC6A3, SLCO2A1, SLCO6A1, SLPI, SMARCB1, SOAT1, SOD2, SOST,
SPAG9, SPAST, SPP1, SPR, ST3GAL5, STN1, TDRD9, TFAP4, TGFA, TGFB2, TIGAR, TKTL1, TLR4, TNF, TNFRSF11B, TOMM40, TTN, TTR, TUBA1A, TUBB2B, TUBB4A, UGT1A1, VEGFA, VLDLR, WDR81,
WIPI2, XIAP, ZNF292
